Gene set: Nitroprusside
Species: Homo sapiens
Database: Harmonizome dataset CTD Gene-Chemical Interactions
Description: An iron coordination entity that has formula C5FeN6O. (Chemical Entities of Biological Interest Ontology, CHEBI_7596)
Link: http://ctdbase.org/detail.go?type=chem&acc=D009599
Set type: chemical
Association: gene-chemical associations by manual literature curation
Measurement: association by literature curation

Genes (71):
ACO2, AGT, AIFM1, AKT1, APP, BAX, BCL2, BCL2L1, BID, BIRC5, CALCA, CARTPT, CASP3, CASP7, CASP8, CASP9, CAT, CAV1, CDK1, CHAT, CHUK, CPS1, CRH, EDN1, EDN3,
EDNRB, ESR1, FGF2, FOS, GUCY1A1, GUCY1B1, HIF1A, HMOX1, HSPD1, IFNG, IGF1, IKBKB, IL1B, ITGB3, JUN, KCNJ2, MAOA, MAOB, MAPK1, MAPK3, MAPK8, MAPK9, MCL1, NFKB1, NFKBIA,
NOS1, NOS2, NOS3, NPPB, PLG, POMC, PTGS2, RASD1, RELA, REN, S100B, SIRT1, SOD1, SOD2, SPTAN1, TACR1, TH, TNF, TP53, TRPV1, XDH
